ATP-dependent DNA/DNA annealing activity (GO:0036310)
Rattus norvegicus, miEAA, GO Annotations indirect mature

microRNAs (5):
rno-miR-30c-5p rno-miR-34a-5p rno-miR-181a-5p rno-miR-30a-5p rno-miR-30b-5p
